# Ssfa2

Organism: Mus musculus
Source: miEAA, miRTarBase mature

microRNAs (2):
mmu-miR-24-3p, mmu-miR-26a-5p
